Organism: Macaca mulatta
Source: Gene Ontology annotations
Aspect: cellular component
Evidence codes: IBA biological aspect of ancestor; IEA electronic annotation

Genes annotated directly (4):
- RBCK1 (RANBP2-type and C3HC4-type zinc finger containing 1): part of, IBA; IEA
- OTULIN (OTU deubiquitinase with linear linkage specificity): colocalizes with, IEA
- SHARPIN (SHANK associated RH domain interactor): part of, IBA; IEA
- RNF31 (ring finger protein 31): part of, IEA

GO term: LUBAC complex
A ubiquitin ligase complex that catalyzes linear head-to-tail polyubiquitin conjugation on its targets. In human the complex consists of RBCK1, RNF31 and SHARPIN, and has an MW of approximately 600 kDa, suggesting a heteromultimeric assembly of its subunits. LUBAC stands for Linear Ubiquitin Chain Assembly Complex.
Identifier: GO:0071797
Parent terms: is a ubiquitin ligase complex
